# GOBP_NEGATIVE_REGULATION_OF_PROTEIN_POLYUBIQUITINATION

Organism: Mus musculus
Source: MSigDB 2026.2.Mm, GO biological process

negative regulation of protein polyubiquitination

Members (9):
Cep63 Dysf Gps2 Parp10 Plaa Ppia Stk33 Trim44 Ttc36

Exact source: GO:1902915
